Condensation of Prometaphase Chromosomes
Homo sapiens, Harmonizome dataset Reactome Pathways 2024

Link: https://reactome.org/PathwayBrowser/#/R-HSA-2514853
Set type: pathway
Association: protein-pathway associations from curated pathways
Measurement: association by literature curation

Genes (11):
- CCNB1 (cyclin B1)
- CCNB2 (cyclin B2)
- CDK1 (cyclin dependent kinase 1)
- CSNK2A1 (casein kinase 2 alpha 1)
- CSNK2A2 (casein kinase 2 alpha 2)
- CSNK2B (casein kinase 2 beta)
- NCAPD2 (non-SMC condensin I complex subunit D2)
- NCAPG (non-SMC condensin I complex subunit G)
- NCAPH (non-SMC condensin I complex subunit H)
- SMC2 (structural maintenance of chromosomes 2)
- SMC4 (structural maintenance of chromosomes 4)
